Gene list: TG(20:5(5Z,8Z,11Z,14Z,17Z)/20:4(8Z,11Z,14Z,17Z)/22:5(7Z,10Z,13Z,16Z,19Z))
Species: Homo sapiens
Database: Harmonizome dataset HMDB Metabolites of Enzymes
Link: http://www.hmdb.ca/metabolites/HMDB55786
Set type: metabolite
Association: protein-metabolite associations by manual literature curation
Measurement: association by literature curation

Genes (34):
LIPC APOA4 MOGAT2 P4HB MTTP LIPF SLC27A1 PNPLA4 DGAT1 APOE PNPLA3 CES1 CPT1B CETP CPT2 MGLL PNLIP MOGAT1 APOB CD36 LIPA LIPE DGAT2 APOC3 PNLIPRP1
CPT1A PLB1 MOGAT3 LPL CEL PNLIPRP2 LIPG APOA5 APOA1
